Organism: Mus musculus
Source: MSigDB 2026.2.Mm, GO biological process

Members (10):
Pus3, Trub1, Rpusd1, Pus10, Trub2, Pusl1, Pus1, Rpusd4, Pus7, Rpusd2

Gene list: GOBP_TRNA_PSEUDOURIDINE_SYNTHESIS
tRNA pseudouridine synthesis
Exact source: GO:0031119
